Organism: Rattus norvegicus
Source: Alliance of Genome Resources disease annotations
Evidence codes: IEA electronic annotation

Associated genes (1):
- Phc1 (polyhomeotic homolog 1): implicated via orthology, IEA based on PHC1 (Hsa)

Disease: primary autosomal recessive microcephaly 11
A primary autosomal recessive microcephaly that has material basis in homozygous or compound heterozygous mutation in the PHC1 gene on chromosome 12p13.
Identifier: DOID:0070287
Synonyms: MCPH11; PHC1-RELATED CONDITION
Parent terms: is a autosomal recessive primary microcephaly
